# Neurologic Manifestations

Organism: Homo sapiens
Source: Harmonizome dataset DisGeNET Gene-Phenotype Associations
Set type: phenotype
Association: gene-phenotype associations curated from genetic association studies
Measurement: genetic association by data aggregation from genome-wide association and other genetic association studies

Genes (12):
- ALDH5A1 (aldehyde dehydrogenase 5 family member A1)
- ATP7A (ATPase copper transporting alpha)
- CNDP1 (carnosine dipeptidase 1)
- GDNF (glial cell derived neurotrophic factor)
- HPRT1 (hypoxanthine phosphoribosyltransferase 1)
- KCNA1 (potassium voltage-gated channel subfamily A member 1)
- KCNA2 (potassium voltage-gated channel subfamily A member 2)
- KCNA6 (potassium voltage-gated channel subfamily A member 6)
- PITX3 (paired like homeodomain 3)
- PRODH (proline dehydrogenase 1)
- TP73 (tumor protein p73)
- TSC1 (TSC complex subunit 1)

Link: https://www.disgenet.org/browser/0/1/0/C0027854
